Phenotype: abnormal neural plate morphology
Species: Xenopus laevis
Database: Xenbase phenotype annotations
Description: Any unspecified morphological anomaly of the neural plate, such as, for example, abnormal shape or colour.
Identifier: XPO:0101766
Synonyms: abnormal morphology of neural plate

Genes whose perturbation gives this phenotype (9):
- asxl3.L (ASXL transcriptional regulator 3 L homeolog): morpholino injection PMID:32132929
- cd2ap.L (CD2-associated protein L homeolog): morpholino injection PMID:38388461
- cd2ap.S (CD2-associated protein S homeolog): morpholino injection PMID:38388461
- dstn.L (destrin, actin depolymerizing factor L homeolog): morpholino injection PMID:38825188
- dstn.S (destrin, actin depolymerizing factor S homeolog): morpholino injection PMID:38825188
- hs6st1.S (heparan sulfate 6-O-sulfotransferase 1 S homeolog): mRNA injection PMID:36739958
- lrp2.L (LDL receptor related protein 2 L homeolog): morpholino injection PMID:33500317
- tmem79.L (transmembrane protein 79 L homeolog): morpholino injection PMID:32924931
- tmem79.S (transmembrane protein 79 S homeolog): morpholino injection PMID:32924931
